# ZKSCAN3 (zinc finger with KRAB and SCAN domains 3)

Organism: Homo sapiens
Source: DoRothEA, low-confidence levels D and E
Confidence scale: A (highest, curated) to E (lowest, predicted from motifs or co-expression)

Confidence E, positive mode of regulation (155):
CARF, ZNF518A, RNASEL, C8orf44, TCEANC2, ZNF619, ZFP90, ZNF429, ZNF546, COX15, MAPKAPK2, ZNF425, ZNF391, C15orf40, AP4B1, ZNF292, ZNF623, FRS3, ZNF587, ZNF253, PMS2, SKP2, ZNF225, SLC2A11, NAPEPLD,
DUS4L, MCMDC2, POLA2, ATXN7L1, WDR88, ALG10B, SLC35E3, ZNF599, ZNF585B, ZFP62, ZSCAN9, ZNF594, ERI2, RBM45, CYP2R1, ZNF397, ZNF528, CTPS2, ZNF605, XYLT2, HEATR6, ZNF334, GTF2IRD2, ACAD10, ZNF43,
PTCD2, EIF1, TRIM66, PAAF1, ZNF772, SYNRG, S100PBP, NUDT6, FBXO48, PPOX, ZSCAN12, FPGT, LRIG2, ZNF585A, THAP6, ZNF846, OSGEPL1, ZNF285, RABGAP1L, DNMT3B, ZNF780B, FAM111A, TCEANC, DISP1, ZNF839,
ZBTB37, ZNF345, WDR31, TTC14, ING4, ZBED8, ETFBKMT, ZMYM3, ZNF396, COQ6, ZFP30, ZNF418, ZKSCAN7, HFE, ZNF607, RWDD3, NSUN3, ZNF554, WDR5B, VPS52, VIPAS39, ZNF790, ZNF701, ZFP14, ZNF606,
ZKSCAN4, ZNF691, TBC1D31, MKS1, ZNF808, SPAG8, ZMYM1, GOLGA1, ZNF572, GOLGA8R, NHLRC3, PPP1R3E, ZNF737, NRDE2, PIGO, CCDC191, LIAS, NUMA1, PCYOX1L, LYSMD1, ZNF763, SLC24A1, ZNF75D, AASDH, MTHFSD,
C12orf76, FAM186B, ZNF780A, SLF2, ZNF774, ZSCAN26, MBLAC2, TRAM1L1, ZNF226, AGO4, ABCC10, DZIP3, SIRT5, NXT1, SLX4IP, ZNF491, ZNF382, ZNF311, SEPSECS, HARS2, ZNF665, ZNF596, PHAF1, ZNF717, ZNF132,
SETDB2, HEXIM2, SCYL3, BBS4, C17orf75
